Curated Gene Ontology annotations of one organism
Evidence codes: IDA direct assay

FAD binding (molecular function, GO:0071949)
- rdmE (Aklavinone 12-hydroxylase RdmE): enables, IDA PMID:19744497

aclacinomycin T methylesterase activity (molecular function, GO:0102530)
- rdmC (Aclacinomycin methylesterase RdmC): enables, IDA PMID:11004563

carboxy-lyase activity (molecular function, GO:0016831)
- rdmB (Aclacinomycin 10-hydroxylase RdmB): enables, IDA PMID:15548527

oxidoreductase activity, acting on paired donors, with incorporation or reduction of molecular oxygen, NAD(P)H as one donor, and incorporation of one atom of oxygen (molecular function, GO:0016709)
- rdmE: enables, IDA PMID:10082933

daunorubicin biosynthetic process (biological process, GO:1901771)
- rdmE: involved in, IDA PMID:10082933

Organism: Streptomyces purpurascens
